Organism: Mus musculus (genes given as human orthologs)
Source: Harmonizome dataset Allen Brain Atlas Adult Mouse Brain Tissue Gene Expression Profiles
Set type: tissue
Association: gene-tissue associations by differential expression of gene across tissues
Measurement: gene expression by in situ hybridization

High expression (548):
OR4E2, ATP6V0C, NLRC3, SYNGR1, LACTB2, GFRA2, TIMM13, ATP6V0E2, DHX16, HIGD1C, PRDM15, PLPP7, SRPX, SPOCK1, MMRN1, CD72, COG3, SMYD3, CREG2, PJA1, VPS4B, NCBP2, CYB5R4, NLGN1, ANKRD39,
SHISA5, NCKAP1, HSPBP1, RAB20, CHN1, DDX3Y, B3GALT1, EMC2, RALGAPB, TPD52, CASP16P, ZNF365, LDLRAD4, NOS3, CDK2AP2, MTMR6, TRIM32, NR1H4, MLF2, EPOR, FAM234B, ST3GAL5, SPG7, ASB1, ADCY2,
CCDC125, KIF21B, SLC3A2, MTARC2, HEPHL1, FCER1A, PDAP1, CRKL, WDR48, GNL1, TMEM74, VPS33A, PHF5A, CSRNP3, FXYD7, UBE2D3, RCN3, ATL1, GNL2, FBXO11, TRUB2, IFRD1, SCAMP5, YBX2, DUSP7,
LINGO1, KIFBP, RNF14, C1orf52, DOC2A, RAB6B, EID1, NAPA, TM4SF5, SPRED1, TFAM, SULF2, LDB2, SERINC4, SLC11A1, CDIPT, YIPF1, H2AC15, SEC11A, FARP1, NLN, TEX30, MXD1, COX18, ARL14,
BAK1, IER5L, ETFBKMT, GRM3, DECR2, DDIT3, GLG1, SIRPB1, RGS9BP, NEU1, ING2, SPRED3, HPRT1, OR5I1, CDK13, CHD1, MTMR12, NOL4, CAMK1G, MAPK8IP3, MTHFS, KCNH7, ARC, PTGER3, COPZ1,
FRY, CTTNBP2NL, CAPN5, KIAA1549L, CREBBP, HIVEP1, TIMMDC1, DNM1, TRIB1, LSM11, INTS15, DYNLL1, CTDP1, RIMBP2, FABP3, PSMB4, RAPGEF5, YEATS4, CSNK2A2, NUDT18, EPHB6, FAM131B, SERPINF2, BLVRB, MEGF9,
TNNC1, MRPL38, TNFRSF11A, PSD4, STX7, GATA1, PMPCA, HIP1R, PSMB10, DDX46, LRCOL1, NEUROG2, CCDC28A, CKB, ADRA1D, CHCHD2, NIT1, METTL1, MMD, SIRT7, PDPK1, RNF114, LEO1, LZTR1, TCTN2,
KLHDC1, WIPF2, YBX3, OGFOD2, MZF1, PCDHA6, ARHGAP32, RPAP3, SPATA31G1, CDON, WDR83, CDKL3, RDM1, FAM216A, MAF1, R3HDM4, NMRK2, DCTN2, NXT1, CDH11, ARFGAP2, FBXL14, S100A6, UBTD2, CASC3,
DUSP6, DKKL1, NDST3, CHIT1, MMP17, EIF2S2, PSME4, NIPSNAP1, FBXW7, ST6GAL2, ADAP1, HSPH1, ABRACL, KBTBD12, DKK3, FAM117B, HYCC2, IGSF9B, RPL15, ARMC2, SEPTIN9, EIF4A1, GPAT4, LY6D, USPL1,
KCNG2, RIC8A, LEP, NXPH2, DIS3L2, GNG12, RTN4RL2, HKDC1, MRPL48, MDM4, DNAJC14, ZAN, PHETA2, PNPLA5, GRK6, ATF6, DNAI1, ADAM15, OBP2B, EVC, SCN2A, RPE, DEDD, HECW2, CIB3,
UBR3, GRB2, SPRED2, WDR47, SENP6, CD36, LTK, CFAP299, VPS45, SH2D6, DARS2, CFAP251, PMEPA1, OR2AG1, CSMD1, PI4KA, EEF1A1, ROCK2, ATAD1, PRDM6, FOSB, ARL16, FOXD4, RNF144A, ACMSD,
RILPL2, GPATCH2L, KCNT2, RLN1, ABCB6, RMC1, UBE2K, WIPI2, MGA, EPOP, EGR1, PKD2L2, ZPBP, ADRA2C, DYRK2, FRRS1L, SUSD4, LAMC2, GK5, SMYD1, B3GNT1, ITPA, CYP2C9, SUN1, CIPC,
DTX2, PM20D2, RTL6, RANBP9, CEL, RBM45, MARK2, OTUD4, CFP, POLR2H, WDR54, BECN1, POP7, CSTF2T, EIF2S1, TBR1, GABPA, UNC13A, PTEN, BOD1, LRRC71, HIVEP3, SULT2B1, ARHGAP1, CLCN2,
NLRP12, SMURF2, MTERF2, CD2AP, MCAT, LIPF, FGF17, IPO5, RTF1, KLHL20, NT5C, SH3YL1, PAK1IP1, LOC101929327, KLHL34, MARCHF9, CENPK, SGTB, DNMT3L, TOM1L1, ANKRD33B, HPGD, SPECC1L, CDK10, POLR2F,
SSBP3, FGF4, MAT2B, TUBGCP2, CHSY3, GPR26, IKZF3, MYO18A, TES, LYST, OSBPL2, AFAP1L1, WBP11, CARNMT1, TMEM63C, DMAC1, PIK3C2G, ARAP2, LOC728637, PPP1R11, LACC1, SQLE, CHD1L, OR1D2, UQCR11,
CSPG5, HCFC2, GOPC, BTN2A2, EVI5, C11orf68, C6orf62, NGEF, ZMYND15, CD3G, VAPA, LRP4, C4orf46, SUSD5, DDX50, HIVEP2, FHL2, SIRT1, RAB11FIP3, CNOT8, PGM2L1, NDUFB9, ATP1A1, MAGI2, SLC61A1,
PCNX2, ANG, ENOPH1, SLC17A7, UMODL1, GPBP1, MYH10, TFR2, CXorf65, SERTAD2, MED13L, CYP17A1, FER, NOTO, PGBDF, PRICKLE1, STK32C, PHF24, TBXA2R, UBE2D1, ARPP19, RAB1A, PIWIL2, APBA2, ZMYM2,
CCDC185, DYM, RBM15, RAB26, VIPR1, OSBPL3, RPS19BP1, YY1, ROS1, PSMB6, PIM3, TBC1D24, GIT1, TAGAP, GLT8D2, SYT16, BBS1, FBXL8, TSPAN5, PLCB1, CLEC18B, DENND4C, ANKS6, AMZ2, MFAP5,
HIPK3, CACNA1S, SLC39A1, KCNH3, SLC30A8, KCNB2, PAK6, TNRC6B, IL6, RAPGEFL1, UTP4, CAP2, RAC1, MAP3K10, KRT6B, FCHO1, TMEM196, TIPE1, MCOLN1, CDK11A, RPS6KA3, NSG2, PRDM1, LY9, PTER,
TLK1, LZTS3, MYLK3, SATB2, CDK17, SS18, BRSK2, KIF11, SAR1A, VCF1, BORCS5, MMP7, MAN1C1, ELP1, ARNT2, UTP25, PBLD, KIF4A, TOX, POLR1C, NPC1L1, ITGAD, SMARCA4, CXorf66, IDS,
MED25, OSTM1, XDH, CORT, FUBP3, TMOD1, MKRN3, BTBD10, HEG1, ANGPT4, ZSWIM4, HEY1, ADGRF1, NIPA2, MARS2, TMEM121, FXN, ABHD17A, NXPE4, LSR, LDB1, SLC37A2, CNGA1, IGSF8, CSN2,
HSP90AB1, ZNF502, JMJD1C, PDZRN3, TPPP, HTATIP2, NCAN, PPME1, WHR1, BSDC1, GCAT, EPHX4, SLCO6A1, CCDC71L, KCNJ3, TNFRSF13C, BRAP, CXXC4, LOC646862, USH2A, KISS1R, ABI1, FGFR1OP2

Low expression (601):
CNPY1, LRCH4, C5, CARNS1, AGA, NOD2, ESYT3, DMRT3, SCARA5, C3, TIMM50, KNL1, PKP1, GCKR, FGL2, CLDN10, SPMIP9, FKBP14, MYH7, HNF1A, RNF207, TTLL3, CPA1, OR51A7, ARHGAP22,
PRR5L, PCTP, LAMA1, ARHGAP24, NUP155, TMCO4, SLC26A6, TMEM150B, KCNA7, NCK1, ARMH1, METTL22, LMBR1L, EGF, CMTM7, LRRC1, EML6, PARP16, SPON2, LCA5L, NIF3L1, MEX3A, BAZ2B, IGF2BP2, PEG10,
DBI, MYO1F, TPP1, GJA3, DEPP1, CD226, CPA6, COMMD5, MED31, CRISP2, RGS1, GARIN1B, OR4D5, ADCY4, SH2D4A, CHDH, DTX3L, ZFP92, CACHD1, TACR3, RPL37, RIBC1, A1CF, G3BP1, NDST4,
FGB, UBLCP1, MRGPRF, OTOR, LYRM9, PLTP, ERP27, LIM2, CA14, TSPAN9, EPS15L1, LCK, NRSN2, KCNJ16, CAPS2, P2RY2, PSKH1, RELB, DNAI7, ARMH3, SARNP, WDR18, CDH26, GPR84, SLC22A8,
FBLN1, ADAMTS14, RPL35A, SLFNL1, ITGA6, PRR15, FASTKD4, WDSUB1, PTAFR, SLC31A2, SPINK5, DCDC2, RBMX2, UPP2, S100G, TMEM207, RAD9B, FN1, STARD9, PHKB, KIFC1, RAB19, NCOA4, RNASE4, FAM178B,
TERB1, TMEM107, SDC4, CA7, TIMP4, TRIB3, C9orf50, CDKN2D, SLC45A3, PRPF4, ALKBH5, CD300LF, MYBBP1A, TMC6, SHKBP1, MTUS1, DACH1, DIS3L, C4orf51, FBXO43, KRT76, EIF2AK1, EPHA1, POU2AF2, BHMT2,
HIF1A, DPF3, PGD, AKAP14, NXT2, IL21, UBE2F, COX6B2, RTEL1, NUDT21, TSR3, PELI3, HOXC11, TMEM205, KLRD1, TYW1, SPRY1, ZNF202, KCTD5, ZDHHC12, PARVG, EIF4G2, IFNG, LIN28A, CARD9,
STAT5B, KLKB1, AXL, TEKT1, KRTAP13-2, ATP5PF, ZNF777, RGS3, FOXD3, RETN, NFE2L2, CFAP43, RPS13, PLCD4, GREB1, ARMH4, DQX1, BMP2K, ENGASE, LOC100652824, TMPRSS15, RHCG, ARFIP1, TEKT4, EIF2AK4,
WNT4, CCDC137, IMMP2L, OXT, GHSR, TFB1M, JAML, CFAP276, PRKCSH, SLC5A6, TTC12, HEXD, FSHB, TRIM24, DACH2, CD3E, LCP1, INPP4B, PRXL2C, CLRN3, ETFRF1, SLC17A2, ING4, IKZF1, DTX3,
CPSF3, TBX15, ACKR5, FLT3LG, DPM3, MICU2, NAGA, ARID1A, CROT, LMO1, NXPE2, RBM47, VWA1, TNS1, TMEM120B, ATP2C1, TNFAIP8, GALR1, PROKR2, IGF2BP3, CANT1, SLC12A4, ATF3, B3GNT4, TNNI2,
ATP4A, ALG14, IRGM, GPN3, UBE2R2, WDR5B, NR1H3, NIPSNAP3A, PTGR2, PDE6D, CIDEB, MRPL33, GNG13, SPINK1, UGT2B28, MRPL39, ENDOG, NECTIN4, TEAD2, SEMA3F, RANBP10, RNF170, BEND7, CIDEC, NDUFB7,
PIEZO2, ACSL6, IL13RA2, CUL7, NEK2, KANK4, ADAMTS4, LIME1, H2BC10, CCDC187, RNF139, FOXJ3, CDHR1, MEP1B, ITGB4, ARV1, FAM199X, TTC23L, PTGIS, MYH14, SLC29A1, RBMS3, GCGR, GCNT3, RYK,
FGF1, ZNF423, TRIM71, PRRX2, TMC3, SLC41A3, MCM5, NXPH4, IAPP, TMC1, IFNGR2, GNG5, NID1, PLA2G5, AMDHD1, TXK, TSTD1, UCN3, COMMD8, CCNA1, YIPF6, LIG1, S100A9, ZFX, SPATC1L,
DLEC1, LAMP1, RAB30, BIRC7, SAXO6, SLC22A15, ARG1, CACTIN, PLEKHF1, CIAO1, SLC36A4, RCBTB2, PLK1, ZNF503, ACOT8, LTBP3, FAM234A, DNAH7, KIZ, GINS4, PCDHB16, LEMD2, TSHB, WDR55, OR10A2,
CDH22, OR52D1, KRT13, ESR2, MAPKAP1, SLC9A7, IL1B, AMER1, KCNA10, JADE1, PPCS, ALOX5AP, KANSL3, FANK1, NFIA, COX10, GMIP, PDZK1IP1, LHX4, ZNHIT6, NTS, METAP1D, TRIM26, POU2AF1, SIAH3,
TSSK2, NRF1, TSSK1B, CDC16, RPAP2, HMG20B, EXOSC3, ADAMTSL4, LGALS4, FLYWCH2, PHOX2B, CAPN9, ELK3, ID4, STAC2, DPF2, RHBDF2, GHRHR, METTL21A, PAOX, CD200R1, BUB1, ACSBG1, ADGRG2, NDUFV3,
TMEM11, PLA2G4D, DSE, PIK3CG, ADAMTS1, CD209, SUMO3, NINJ1, SLC22A24, BRAT1, CALB2, RABEP2, SUN5, LGALS8, SLAIN1, ACOT4, LIPE, NTF3, PKD2, CPB1, ARL6IP6, DLX3, ENPP1, MICOS10, POMC,
IRAK1, SEMA6A, ZNF449, PXN, SLC7A6OS, HSD3B2, FAM149B1, MAGED1, CCPG1, C8orf82, ZBP1, MNS1, ABHD14B, SLITRK6, TTC34, ZHX1, GPX7, GOLGA4, SEC16A, DMAP1, RXRB, LSMEM1, TPRG1L, SLC6A16, TOPBP1,
LOC730159, POC5, QPCT, RAB27A, LDOC1, NAAA, MAP2, GDPD2, DNLZ, DOCK10, SERPINH1, MACROD1, PCOLCE2, CLVS2, FBP1, MCRIP2, MCEMP1, BCL7C, ODAD4, ETAA1, ELOF1, SOX10, ZXDC, PHLDB1, PAPOLA,
PIF1, CACNG5, TMEM125, VPS35L, PAX8, AIFM2, ATP1B2, EPB41L3, RSPO3, ABCD4, SLC19A1, RALGPS2, PTPN18, SPG11, CIAO3, ALX1, DCPH1, GFI1B, USP54, FGD5, DND1, GMPS, ABCG2, MIP, PLAT,
NKAIN1, RPS27A, PTBP3, PPOX, ADRB2, MYH11, CCNA2, BPI, FOXP3, AP5Z1, ME2, AOX1, RPS27L, PYCR3, ISL1, PLA2G7, SLC6A11, RHOG, MARF1, SERINC5, TCAIM, CBX4, TMPRSS11D, PHF10, SLC4A4,
NR4A2, RERE, ADI1, ABHD3, TNFRSF17, GNGT2, WDR59, MRPS12, RASSF9, ANKRD35, GPR65, ELF2, CD248, VWA3B, C10orf62, RPL12, SMPD2, SPEM1, PAFAH2, GALNT5, GLYAT, GNRH1, SMARCA2, CATSPER1, SLC12A8,
PABPC4, BTLA, IL7R, TKFC, CDC25A, NKPD1, IFT52, SLC6A9, DNAJC15, LUM, ECE1, HP1BP3, FGFR3, CCDC8, BCL2L12, NELFB, ABCB4, TAS2R39, CHRNB2, FAM120B, TMEM140, PHKG1, COL9A1, SLC6A4, FRS3,
PYCR1, AP4B1, DMC1, CD8B, SOX21, MYO1G, OAS1, ARPC2, ASPH, CHD4, SDF2, TAPBP, SLCO4A1, IL17RB, ABCA1, ATP2A3, CRP, EDARADD, GPLD1, HES6, RPS24, GPR68, CXCR6, FNBP1, GPATCH2,
SLC35H1

Gene set: Anterior cingulate area
